Organism: Mus musculus
Source: singleCellBase
Tissue: Frontal cortex

Markers, PMID 31519873 (1):
- Flt1 (FMS-like tyrosine kinase 1)

Markers, PMID 31606247 (1):
Cldn5

Cell type: Endothelial cells, Frontal cortex
Papers: Cell type-specific transcriptional programs in Mouse prefrontal cortex during adolescence and addiction | Recapitulation and Reversal of Schizophrenia-Related Phenotypes in Setd1a-Deficient Mouse
